Organism: Macaca mulatta
Source: Gene Ontology annotations
Aspect: biological process
Evidence codes: IEA electronic annotation

Genes annotated directly (1):
- MESP1 (mesoderm posterior bHLH transcription factor 1): involved in, IEA

GO term: cardioblast anterior-lateral migration
The orderly movement of a cardioblast toward the head and laterally to form the heart field. A cardioblast is a cardiac precursor cell. It is a cell that has been committed to a cardiac fate, but will undergo more cell division rather than terminally differentiating.
Identifier: GO:0003259
Parent terms: is a cardioblast migration
